Organism: Canis lupus familiaris
Source: Gene Ontology annotations
Aspect: biological process
Evidence codes: IBA biological aspect of ancestor; IEA electronic annotation

Genes annotated directly (3):
- RBCK1 (RANBP2-type and C3HC4-type zinc finger containing 1): involved in, IEA
- RNF31 (ring finger protein 31): involved in, IBA; IEA
- SHARPIN (SHANK associated RH domain interactor): involved in, IEA

GO term: protein linear polyubiquitination
A protein ubiquitination process in which a linear polymer of ubiquitin, formed by the amino-terminal methionine (M1) of one ubiquitin molecule and by the carboxy-terminal glycine (G76) of the next, is added to a protein.
Identifier: GO:0097039
Parent terms: is a protein polyubiquitination
